# IKBKE (inhibitor of nuclear factor kappa B kinase subunit epsilon)

Organism: Homo sapiens
Source: KEA3, prePPI library
Content: binding partners predicted by PrePPI

Interacting proteins (724):
REL, PTGES3, CYCS, TAOK3, WNK2, MAP2K6, ERN2, INSR, NRK, TIAM1, TLK1, STAT3, STK4, MAP4K2, RNF11, TRIB1, PSMD12, PAK1, KAT5, HRAS, DSTYK, STK32B, TWF1, PABPC1, AXIN1,
IL6ST, NAA10, GRK2, MAP3K20, IRF5, AIFM1, BMX, DDX3X, HYOU1, GRK5, MIF, AURKB, TNIP1, CCND1, DCLK3, MIB2, NFKBIB, MINK1, NEK10, ARHGEF12, CAMK2D, PSMD3, HNRNPH1, PRPF19, IFI16,
MBP, TANK, PSMB1, STKLD1, PIM2, CTNNB1, RIPK3, RANBP1, ESR1, BUB1B, MAP3K19, RPL31, FKBP1A, EIF2AK3, VAV1, SUMO1, TEK, PRKCD, CD74, CCT6A, RAB21, NDFIP2, BMPR1A, MAPKAPK2, GUCY2D,
NRBP1, CDC42BPG, TRIO, TP53, ZDHHC13, MSH6, RPS6KA3, PICK1, ROCK2, LSM12, STK36, DAPK1, GRK1, PTK7, PDIA6, MLH1, FGFR2, PSMB6, PRKCA, PLK3, HIPK2, PSME3, HSP90AB1, TBR1, RHOH,
MAP3K13, MRPL12, PRKCSH, ACTG1, LGALS12, PDPK1, CHUK, CDKL3, MYLK, CD44, PKN3, USP2, ACVRL1, FASLG, RELA, UBC, TAX1BP1, CUL3, ATIC, FGFR1, PAK2, SYNCRIP, CSNK1D, MARK1, MYLK3,
MAP3K1, SPTBN1, ING4, CCT2, CCT4, GNB2, TRAF2, CDK7, STK25, RIGI, PTK2B, DIABLO, GAK, IKBKG, MYO3B, DVL1, RBM8A, GRK7, PPP2R1A, DFFA, PKM, CAPN1, TRAF1, TNK2, PRODH,
ADRB2, PRKCQ, IMPDH2, MARK3, EPHA10, PFDN5, MUL1, PSMA2, UBD, CLCF1, RAB7A, TAB2, NCBP2, MAPK8IP2, PKN2, SMARCC1, GIPC1, PRKD1, TUBB4B, FLT1, BAG2, INSRR, NHERF4, NEK11, SAE1,
ILK, HTRA2, MIER1, EZR, HGS, UBA2, GPX1, TLK2, SLK, JAK2, NCDN, HSPE1, NEK4, PRKAA2, RAB5C, TFG, CCT5, YWHAE, CD8A, BIRC2, QARS1, MAPK12, OXSR1, NEK8, MLKL,
RPS6KB1, PTK6, PLK5, DBNL, GRK6, HSPA9, TRAF6, PNP, CASP7, YWHAZ, MAP3K12, DCLK2, INPP5D, MAK, SNX3, TSSK4, FAF1, MAST4, MAP4K5, OBSCN, SRC, PSMB4, PRKG1, TPD52, TICAM1,
CDK2, RAD9A, SFN, DSP, NOD1, SH2B2, SPTAN1, CARD9, TRAF3, CILK1, CASP3, ERBB3, DEDD, STK17B, CDKL2, HIPK4, MELK, TNIP2, NKIRAS2, TRAF3IP2, HSPA8, PRKCE, GRK4, SHC1, PKN1,
BCL3, RPL23A, ZDHHC17, STK16, NRBP2, IKBKE, RHOC, UQCC2, TRIM28, PFKL, MAPK1, PSMD2, PRKACA, PRKG2, UACA, TNFRSF10B, CDKL1, TNFSF10, MAP3K5, RBCK1, ARHGEF11, ATM, EEF1D, TXK, GRB10,
NUDT21, FZR1, GLO1, NMRAL1, PSMA7, CIDEB, RPL22, TOPORS, CLK2, AURKC, PLS3, PTPN11, PAK3, SYNPO2L, SIK2, MARK2, MAP3K4, BRSK1, DYRK2, UGGT1, ULK2, NUAK1, PGRMC1, CIDEA, ACLY,
AKT1, PAK5, GSPT1, YWHAB, PRKCI, H2AX, RPS3A, BRCC3, PINK1, FADD, SND1, PDCD6IP, RPS16, CDC37, MAVS, KIF11, TUBB, XIAP, VCP, STK26, MAPK3, ALK, NIM1K, MAP3K21, PRKCG,
DAPK2, BRCA1, UBE2I, TMEM9B, HIPK1, FBXO6, DAPK3, ULK3, DDX5, PARP1, NEK9, ASB16, PAK6, NFKBIA, ATRIP, TRIM6, PNCK, BRAF, PELI1, TAOK2, PSME2, BCL10, S100A4, CUL5, PLK4,
ERN1, APPBP2, G3BP1, MAPK13, SERBP1, MAPK8, ULK4, PRKCB, MYD88, RPS6KA1, CFLAR, MYL6, PRKN, PLEKHG5, TTLL12, RPN1, BIRC7, STAT5A, IL16, CCNG1, PSMA1, MARK4, MCM2, RNASEL, PRX,
NBN, RPS11, VDAC1, PSMC4, MZT2B, UHRF1, TRAF5, APP, TNFAIP3, IRAK1, BABAM1, LITAF, KALRN, NEK3, ACVR2B, SIK3, RAB5A, YWHAG, STAT1, RUVBL2, MSN, MAPK9, LYN, CIDEC, RGS3,
PDLIM4, AURKA, PRKACG, SNCA, ACVR1B, WNK4, MTPN, UBQLN3, IRAK4, YWHAQ, MAP3K7, SART1, PSMA6, MAST1, PCNA, LATS2, BRCA2, CANT1, CASP1, BTK, ASNS, TRIB3, CARD11, ANKK1, PHB2,
EIF2AK1, SOCS1, MAP2K1, SET, MAPK4, TTK, RAB14, RPS19, PSMD10, CUL1, UCHL1, PRKCZ, CAMK1, HIPK3, PDZD7, CDIP1, MALT1, LGALS1, NEK6, NPM1, RNF7, CHEK1, VRK3, JAK3, RHOA,
HHEX, PCMT1, CASP10, USP28, TFRC, PSMD7, SOD2, MAPK7, PDCD5, PHKG2, IFIH1, PSKH1, MAP3K6, TNFRSF1A, CD40, RNF31, THOP1, CD5, GUCY2F, PSMC2, ISG15, HDAC2, ARAF, EPRS1, SMAD3,
IGF2BP1, LRRC59, TRIM13, NF2, FES, NUAK2, CDKN1A, ACP1, UBE2M, ABL2, TSSK1B, CUL2, TSSK2, SIRT1, ACAP1, CAMKK1, HINFP, SIK1, STIP1, CCAR2, S100A12, CDK9, CUL4A, NOTCH1, BAX,
AR, ABL1, ARRB2, STK40, IRF7, CCT3, CACYBP, SRMS, MYLK2, UIMC1, CD209, PPIB, CDKN2A, PA2G4, PRKD2, CNPY2, GSK3A, MATK, AZI2, PRAG1, VDR, LRPPRC, STK11, NTMT1, MASTL,
TNK1, RPS6KB2, GSK3B, TGM2, CSK, LRRK1, DNAJB1, CC2D1A, AEN, STK17A, ERCC6, RAB11A, CALCOCO2, ANXA2, PML, EPHA8, PHLDA3, TSSK3, TFAP4, HCLS1, LIMK2, MRPL14, SMARCA4, LARS1, APOL3,
SIKE1, STK32C, PBK, MAP4K4, TNFSF11, SP100, MAFB, TARS1, NFKBID, IGF1R, CDK20, CSNK2A1, MAP3K10, KIT, TICRR, TRAF4, TPT1, EGFR, KTN1, TP73, CCT8, LGALS9, OTUB1, CSNK1G2, PSMD1,
BMPR2, TSSK6, PLK2, SF3A1, UBTD1, NEDD4, CLTC, TCP1, ATR, UBE2N, SCRIB, USP21, RBM38, PLK1, STRADA, CDK4, ECT2, PAK4, IKBKB, TRIM27, MBD4, NAE1, UBE2K, SRP14, DDX21,
IRF3, MAP4K1, HSP90AA1, SUMO2, MAST3, HNRNPM, MYO6, KSR2, TRADD, SORBS3, HNRNPC, SSR1, MAP3K11, CASP8, ADSS2, DGKZ, RIPK2, PRKD3, TLR3, MYH9, IL1B, ULK1, OASL, UBE2V2, SSB,
CIT, MDM2, ZAP70, BIRC3, DYRK1B, PPP2CB, PFAS, MAPK15, VHL, NEK5, TBK1, TBKBP1, NAP1L1, RIPK1, PRKACB, CYLD, S100A13, BCAP31, ITK, NCF1, PTRH2, MAP3K3, NUB1, CAMK1D, UBE2V1,
PSKH2, CDK1, SCYL2, GMFB, TESK1, SQSTM1, CCNA2, RAD23B, FGFR3, RPS14, SYK, FKBP5, FLNA, EIF3D, GARS1, RPS6KA4, LATS1, SPEG, BLK, TNFRSF19, MAP3K2, UBE2D3, TPM3, GRB2, CNKSR3,
RPL36, DDR2, MYH10, ERBB2, BRSK2, MAP3K9, AKT2, PRKX, RPS27L, ARRB1, RPL3, MAST2, IRAK2, CSNK1A1, SH2D1A, SOX2, MAPRE1, MYL12A, SCYL1, GLOD4, MAP3K8, MMS19, STING1, UHMK1, SF3B1,
LIMK1, CHEK2, PRDX5, IFIT3, PPM1A, TRIB2, LGALS3BP, PRKAA1, STAT5B, TUBB4A, NFKB1, PPP2R5C, CDK10, F10, TP63, RUVBL1, LCK, TGFBR1, HMOX1, PHKG1, MAP3K14, TTBK1, MAP2K5, VAV2
